Organism: Caenorhabditis elegans
Source: WormEnrichr library Coexpression Predicted GO Biological Process 2018
Set type: genes predicted for the term from their co-expression with genes already linked to it

Genes (30):
- ani-1 (Anillin-like protein 1)
- apc-17 (Anaphase-promoting complex subunit 1)
- atm-1 (Serine/threonine-protein kinase ATM)
- bud-31 (Protein BUD31 homolog)
- efl-1 (E2F/DP family winged-helix DNA-binding domain-containing protein)
- hcp-6 (Condensin-2 complex subunit hcp-6)
- his-10 (Histone H4)
- his-11 (Histone H2B 1)
- his-16 (Histone H2A)
- his-2 (Histone H3)
- his-26 (Histone H4)
- his-38 (Histone H4)
- his-4 (Histone H2B 2)
- his-40 (Histone H3)
- his-48 (putative histone H2B 4)
- his-67 (Histone H4)
- his-68 (Histone H2A)
- icp-1 (Inner centromere protein ARK-binding domain-containing protein)
- isw-1 (Chromatin-remodeling complex ATPase chain isw-1)
- jmjd-2 (Lysine-specific demethylase 4)
- kle-2 (Condensin-2 complex subunit kle-2)
- lin-65 (ML domain-containing protein;RING-type domain-containing protein;uncharacterized protein)
- mcm-10 (Protein MCM10 homolog)
- mcm-7 (DNA replication licensing factor MCM7)
- par-2 (RING-type domain-containing protein)
- phf-10 (PHD finger protein 10;PHD-type domain-containing protein)
- sdc-1 (C2H2-type domain-containing protein;Zinc finger protein sdc-1)
- trr-1 (Transcription-associated protein 1)
- unc-71 (Disintegrin and metalloproteinase domain-containing protein unc-71)
- zen-4 (Kinesin-like protein)

Set: protein-DNA complex assembly (GO:0065004)
